GO term: mannitol transmembrane transport
Species: Arabidopsis thaliana
Database: Gene Ontology annotations
Description: The directed movement of mannitol across a membrane. Mannitol is the alditol derived from D-mannose by reduction of the aldehyde group.
Identifier: GO:0015797
Parent terms: is a polyol transmembrane transport; is a carbohydrate transmembrane transport
Aspect: biological process
Evidence codes: IEA electronic annotation

Genes annotated directly (1):
- PMT5 (polyol/monosaccharide transporter 5): involved in, IEA
